# dipeptidyl-peptidase activity

Organism: Dictyostelium discoideum
Source: Gene Ontology annotations
Aspect: molecular function
Evidence codes: IBA biological aspect of ancestor; IEA electronic annotation; ISS sequence or structural similarity

Catalysis of the hydrolysis of N-terminal dipeptides from a polypeptide chain.

Genes annotated directly (4):
- DDB_G0281415 (hypothetical protein): enables, IBA
- dpp3-1 (dipeptidyl-peptidase III): enables, IEA; ISS; IBA
- DDB_G0275419 (hypothetical protein): enables, IEA; IBA
- dpp3-2 (dipeptidyl-peptidase III): enables, IEA; ISS; IBA

Identifier: GO:0008239
Parent terms: is a exopeptidase activity
